Organism: Gallus gallus
Source: Gene Ontology annotations
Aspect: biological process
Evidence codes: IBA biological aspect of ancestor; IEA electronic annotation

Genes annotated directly (2):
- FBXO43 (F-box protein 43): involved in, IEA; IBA
- BORA (bora, aurora kinase A activator): involved in, IBA; IEA

Genes annotated directly: involved in, IBA (4):
CDCA2, CUL9, LOC421255, MKI67

Genes annotated directly: involved in, IEA (6):
CAV2, FBXO5, FBXW5, OBSL1, PDXP, RCC1

Further genes annotated to more specific terms (54):
CDC16, DYNC1LI1, PLK1, TOM1L1, XRCC3, GSG2, BMP7, ANAPC5, ATM, BUB1B, NME6, PRPF4B, LRP5, RB1, ZW10, TRIP13, IGF1, TEX14, MAD2L1BP, ZNF207, NUP62CL, GEN1, TOM1L2, EREG, IGF2,
NDC80, KLHL22, CHEK1, SKA3, ZWILCH, EPGN, MAD1L1, BMP4, ANAPC7, KNTC1, CDK5RAP2, NSMCE2, EDN3, BTC, TPR, INSR, MAD2L1, CDC23, EGF, USP44, BUB1, LCMT1, TTK, PDGFRB, RAD21,
TGFA, CUL3, CD28, SPDL1

GO term: regulation of mitotic nuclear division
Any process that modulates the frequency, rate or extent of mitosis.
Identifier: GO:0007088
Synonyms: regulation of mitosis
Parent terms: is a regulation of mitotic cell cycle; is a regulation of cell cycle process; is a regulation of nuclear division
Regulates: regulates mitotic nuclear division
Child terms with annotated genes: negative regulation of mitotic nuclear division (26); positive regulation of mitotic nuclear division (23); regulation of mitotic cell cycle spindle assembly checkpoint (12)
